# glycyl-tRNA aminoacylation

Organism: Danio rerio
Source: Gene Ontology annotations
Aspect: biological process
Evidence codes: IEA electronic annotation

The process of coupling glycine to glycyl-tRNA, catalyzed by glycyl-tRNA synthetase. The glycyll-tRNA synthetase is a class-II synthetase. The activated amino acid is transferred to the 3'-OH group of a glycine-accepting tRNA.

Genes annotated directly (1):
- gars1 (glycyl-tRNA synthetase 1): involved in, IEA

Identifier: GO:0006426
Parent terms: is a tRNA aminoacylation for protein translation
